Peritoneal macrophage, Liver
Mus musculus, CellMarker 2.0

Cell Ontology: CL:0000581
Papers: Understanding the Heterogeneity of Resident Liver Macrophages. Frontiers in immunology 2019 (PMID 31803196)
Tissue: Liver
Condition: normal

Marker genes (6):
- Adgre1 (adhesion G protein-coupled receptor E1): reported as F4/80; review (PMID 31803196)
- Fcgr1 (Fc receptor, IgG, high affinity I): reported as CD64; review (PMID 31803196)
- Itgam (integrin alpha M): review (PMID 31803196)
- Ly6c1 (lymphocyte antigen 6 family member C1): review (PMID 31803196)
- MHCII: review (PMID 31803196)
- Timd4 (T cell immunoglobulin and mucin domain containing 4): reported as Tim4; review (PMID 31803196)
